# myeloid cell differentiation

Organism: Gallus gallus
Source: Gene Ontology annotations
Aspect: biological process
Evidence codes: IBA biological aspect of ancestor; IEA electronic annotation

The process in which a relatively unspecialized myeloid precursor cell acquires the specialized features of any cell of the myeloid leukocyte, megakaryocyte, thrombocyte, or erythrocyte lineages.

Genes annotated directly (2):
- CEBPA (CCAAT/enhancer binding protein alpha): involved in, IBA; IEA
- TET2 (tet methylcytosine dioxygenase 2): involved in, IBA; IEA

Genes annotated directly: involved in, IEA (7):
- ZFPM1 (zinc finger protein, FOG family member 1)
- NCOA6 (nuclear receptor coactivator 6)
- NBEAL2 (neurobeachin like 2)
- PRKX (protein kinase cAMP-dependent catalytic subunit PRKX)
- KAT6A (lysine acetyltransferase 6A)
- NBEAL1 (neurobeachin like 1)
- A0A8V0X885

Further genes annotated to more specific terms (98):
- A0A8V0XN35
- ABCB10 (ATP binding cassette subfamily B member 10)
- ACE (angiotensin I converting enzyme)
- APP (amyloid beta precursor protein)
- ARID3C (AT-rich interaction domain 3C)
- BAP1 (BRCA1 associated protein 1)
- BATF3 (basic leucine zipper ATF-like transcription factor 3)
- BCL6 (BCL6 transcription repressor)
- BMP2 (bone morphogenetic protein 2)
- BMP4 (bone morphogenetic protein 4)
- CAMK4 (calcium/calmodulin dependent protein kinase IV)
- CASP8 (caspase 8)
- CD81 (CD81 molecule)
- CDIN1 (CDAN1 interacting nuclease 1)
- CDK5RAP3 (CDK5 regulatory subunit associated protein 3)
- CSF1 (colony stimulating factor 1)
- CSF1R (colony stimulating factor 1 receptor)
- CSF3 (colony stimulating factor 3)
- DCSTAMP (dendrocyte expressed seven transmembrane protein)
- DMTN (dematin actin binding protein)
- DYRK3 (dual specificity tyrosine phosphorylation regulated kinase 3)
- EFNA2 (ephrin A2)
- EPHA2 (EPH receptor A2)
- FAM210B (family with sequence similarity 210 member B)
- FARP2 (FERM, ARH/RhoGEF and pleckstrin domain protein 2)
- FOXP1 (forkhead box P1)
- GAB2 (GRB2 associated binding protein 2)
- GATA2 (GATA binding protein 2)
- GATA3 (GATA binding protein 3)
- GLO1 (glyoxalase I)
- GP9 (glycoprotein IX platelet)
- HBA1 (hemoglobin subunit alpha 1)
- HBAD (hemoglobin alpha, subunit D)
- HBB
- HBBR (hemoglobin beta, subunit rho)
- HBE (hemoglobin subunit epsilon)
- HBE1 (hemoglobin subunit epsilon 1)
- HBZ (hemoglobin subunit zeta)
- HEATR3 (HEAT repeat containing 3)
- HSPA9 (heat shock protein family A (Hsp70) member 9)
- IKZF1 (IKAROS family zinc finger 1)
- IL15 (interleukin 15)
- IL31RA (interleukin 31 receptor A)
- IL33R (interleukin 33 receptor)
- INFG (interferon gamma)
- IREB2 (iron responsive element binding protein 2)
- ITGA9 (integrin subunit alpha 9)
- ITGB1 (integrin subunit beta 1)
- JAGN1 (jagunal homolog 1)
- JAK2 (Janus kinase 2)
- KCNQ1 (potassium voltage-gated channel subfamily Q member 1)
- KDM1A (lysine demethylase 1A)
- KIT (KIT proto-oncogene, receptor tyrosine kinase)
- KMT2E (lysine methyltransferase 2E)
- LBR (lamin B receptor)
- LECT2 (leukocyte cell derived chemotaxin 2)
- LYAR (Ly1 antibody reactive)
- MAF (MAF bZIP transcription factor)
- MED1 (mediator complex subunit 1)
- MFHAS1 (malignant fibrous histiocytoma amplified sequence 1)
- MPL (MPL proto-oncogene, thrombopoietin receptor)
- MXRA7 (matrix remodeling associated 7)
- MYB (MYB proto-oncogene, transcription factor)
- MYH9 (myosin, heavy chain 9, non-muscle)
- NCKAP1L (NCK associated protein 1 like)
- NEMP1 (nuclear envelope integral membrane protein 1)
- NR3C1 (nuclear receptor subfamily 3 group C member 1)
- OCSTAMP (osteoclast stimulatory transmembrane protein)
- P2RX5 (purinergic receptor P2X 5)
- PDE1B (phosphodiesterase 1B)
- PIP4K2A (phosphatidylinositol-5-phosphate 4-kinase type 2 alpha)
- PTPRJ (protein tyrosine phosphatase, receptor type J)
- QKI (QKI, KH domain containing RNA binding)
- RACGAP1 (Rac GTPase activating protein 1)
- RUNX1 (runt-related transcription factor 1)
- RXRA (retinoid X receptor alpha)
- SBNO2 (strawberry notch homolog 2)
- SERPINB10B (serpin peptidase inhibitor, clade B (ovalbumin), member 10 B)
- SH2B3 (SH2B adaptor protein 3)
- SH3PXD2A (SH3 and PX domains 2A)
- SIRT1 (sirtuin 1)
- SLC25A38 (solute carrier family 25 member 38)
- SLC25A40 (solute carrier family 25 member 40)
- SLC4A2 (solute carrier family 4 member 2)
- SRP54 (signal recognition particle 54)
- TATDN3 (TatD DNase domain containing 3)
- TFRC (transferrin receptor)
- THOC5 (THO complex 5)
- TNFRSF11A (TNF receptor superfamily member 11a)
- TNFSF11 (tumor necrosis factor superfamily member 11)
- TPM4 (tropomyosin 4)
- TRAF6 (TNF receptor associated factor 6)
- TUBB1 (tubulin beta 1 class VI)
- UBA5 (ubiquitin like modifier activating enzyme 5)
- UFL1 (UFM1 specific ligase 1)
- VPS33B (VPS33B late endosome and lysosome associated)
- VPS54 (VPS54 subunit of GARP complex)
- WISP1 (WNT1 inducible signaling pathway protein 1)

Identifier: GO:0030099
Parent terms: is a cell differentiation; part of hemopoiesis
Child terms with annotated genes: myeloid leukocyte differentiation (55); thrombocyte differentiation (1); erythrocyte differentiation (38); megakaryocyte differentiation (10); platelet formation (7); myeloid cell development (26)
